Organism: Schizosaccharomyces pombe
Source: Gene Ontology annotations
Aspect: biological process
Evidence codes: EXP inferred from experiment; IDA direct assay

Genes annotated directly (1):
- rik1 (CLRC ubiquitin ligase complex WD repeat protein Rik1): involved in, EXP PMID:18345014

Shown not to apply (2):
- atf1 (Atf-CREB family transcription factor Atf1): involved in, IDA PMID:15218150
- pcr1 (DNA-binding transcription factor Pcr1): involved in, IDA PMID:15218150

Further genes annotated to more specific terms (26):
ago1 arb1 arb2 chp1 cid12 clr4 cul4 cwf10 dcr1 dsh1 ers1 hrr1 nrl1 php3 php5 prp10 prp39 raf1 raf2 rbx1 rdp1 rpb2 sgf73 stc1 swi6
tas3

GO term: siRNA-mediated heterochromatin formation
The formation of heterochromatin into a heterochromatin domain by a process mediated by a small interfering siRNA.
Identifier: GO:0141194
Parent terms: is a regulatory ncRNA-mediated heterochromatin formation
Child terms with annotated genes: siRNA-mediated silent mating type cassette region heterochromatin formation (3); siRNA-mediated pericentric heterochromatin formation (24); siRNA-mediated facultative heterochromatin formation (1)
